Gene list: posterior lateral line system development (GO:0048915)
Species: Danio rerio
Database: FishEnrichr library GO Biological Process GeneRIF
Set type: genes linked to the term through PubMed papers that mention both

Genes (9):
- hdac3 (histone deacetylase 3)
- cxcl12a (C-X-C motif chemokine ligand 12a)
- dkk1b (dickkopf WNT signaling pathway inhibitor 1b)
- snai1b (snail family zinc finger 1b)
- ildr1b (immunoglobulin like domain containing receptor 1b)
- prnpa (prion protein a (Kanno blood group))
- kremen1 (kringle containing transmembrane protein 1)
- dkk2 (dickkopf WNT signaling pathway inhibitor 2)
- itchb (itchy E3 ubiquitin protein ligase b)
